clathrin-dependent endocytosis
Bos taurus, Gene Ontology annotations

An endocytosis process that begins when material is taken up into clathrin-coated pits, which then pinch off to form clathrin-coated endocytic vesicles.

Identifier: GO:0072583
Synonyms: clathrin coated pit-dependent endocytosis; clathrin-mediated endocytosis; CME
Parent terms: is a receptor-mediated endocytosis
Child terms with annotated genes: clathrin coat disassembly (6); clathrin-dependent endocytosis of virus by host cell (1)
Aspect: biological process
Evidence codes: IBA biological aspect of ancestor; IEA electronic annotation; IMP mutant phenotype; ISS sequence or structural similarity; NAS non-traceable author statement

Genes annotated directly (10):
- GAK (cyclin G associated kinase): involved in, IBA; IEA
- CLTC (clathrin heavy chain): involved in, NAS PMID:20493816
- AP2B1 (adaptor related protein complex 2 subunit beta 1): involved in, IBA; IEA
- LMBRD1 (LMBR1 domain containing 1): involved in, ISS
- DNAJC6 (DnaJ heat shock protein family (Hsp40) member C6): involved in, IMP PMID:12791276; IBA; IEA; ISS
- AP2A2 (adaptor related protein complex 2 subunit alpha 2): involved in, IEA; ISS; IBA
- FCHO2 (FCH and mu domain containing endocytic adaptor 2): involved in, IBA; IEA
- ARRB1 (arrestin beta 1): involved in, IMP PMID:19710023
- CLTB (clathrin light chain B): involved in, NAS PMID:20493816; IBA
- CLTA (clathrin light chain A): involved in, NAS PMID:20493816; IBA

Genes annotated directly: involved in, IBA (5):
- EPN1 (epsin 1)
- ENTHD1 (ENTH domain containing 1)
- GPR107 (G protein-coupled receptor 107)
- STON1 (stonin 1)
- AP2M1 (adaptor related protein complex 2 subunit mu 1)

Genes annotated directly: involved in, IEA (10):
SNAP91, LOC529992, FNBP1L, PICALM, ARHGEF37, SLC9B2, AP2S1, INPP5F, SGIP1, FCHO1

Complexes and other annotated entities (3):
- Clathrin, endocytosis-mediating complex, CLTA-CLTB mixed lattice variant: involved in, NAS PMID:20493816
- Clathrin, endocytosis-mediating complex, CLTA variant: involved in, NAS PMID:20493816
- Clathrin, endocytosis-mediating complex, CLTB variant: involved in, NAS PMID:20493816

Further genes annotated to more specific terms (2):
SIGLEC1, HSPA8
